anterior segment dysgenesis
Rattus norvegicus, Rat Genome Database disease ontology annotations

An eye disease that is characterized by iris hypoplasia, an enlarged or reduced corneal diameter, corneal vascularization and opacity, posterior embryotoxon, corectopia, polycoria, an abnormal iridocorneal angle, ectopia lentis, and anterior synechiae between the iris and posterior corneal surface and is located in the anterior segment of the eye.

Identifier: DOID:0060648
Synonyms: anterior segment anomalies; anterior segment developmental anomaly; anterior segment mesenchymal dysgenesis; anterior segment ocular dysgenesis; ASMD; ASOD
Parent terms: is a monogenic disease; is a sclerocornea; is a syndrome; is a iris disease; is a Eye Abnormalities
Child terms with annotated genes: anterior segment dysgenesis 1 (2); anterior segment dysgenesis 2 (2); anterior segment dysgenesis 3 (2); anterior segment dysgenesis 4 (1); anterior segment dysgenesis 5 (16); anterior segment dysgenesis 6 (1); anterior segment dysgenesis 7 (2); anterior segment dysgenesis 8 (2); Craniofacial Anomalies and Anterior Segment Dysgenesis Syndrome (1)
Evidence codes: ISO sequence orthology; ISS sequence or structural similarity

Genes annotated directly (19):
- Ryr1 (ryanodine receptor 1): ISO from ClinVar PMID:18414213
- Myoc (myocilin): ISO from ClinVar PMID:11004290
- Mug6 (murinoglobulin 6): ISO from CTD; ISO from ClinVar PMID:32499604
- Gja8 (gap junction protein, alpha 8): ISO from ClinVar PMID:25741868
- Ptch1 (patched 1): ISO from ClinVar PMID:25637381
- Foxe3 (forkhead box E3): ISO PMID:11159941
- Tsc1 (TSC complex subunit 1): ISS from MouseDO
- Oca2 (OCA2 melanosomal transmembrane protein): ISO from ClinVar PMID:25741868
- Pitx2 (paired-like homeodomain 2): ISO from ClinVar PMID:15591271; ISO from ClinVar PMID:20881294
- Pxdn (peroxidasin): ISO from CTD; ISO from ClinVar PMID:25741868
- Pax6 (paired box 6): ISO from ClinVar PMID:32499604
- Adamts17 (ADAM metallopeptidase with thrombospondin type 1 motif, 17): ISO from ClinVar PMID:19836009
- Itpr1 (inositol 1,4,5-trisphosphate receptor, type 1): ISO from ClinVar PMID:25741868
- Col4a1 (collagen type IV alpha 1 chain): ISO from ClinVar PMID:17078022
- Eya1 (EYA transcriptional coactivator and phosphatase 1): ISO from ClinVar
- Foxc1 (forkhead box C1): ISO PMID:10767326; ISO from ClinVar PMID:28492532
- Pitx3 (paired-like homeodomain 3): ISO from CTD PMID:18989383; ISO PMID:18989383; ISS from MouseDO
- Cyp1b1 (cytochrome P450, family 1, subfamily b, polypeptide 1): ISO from CTD; ISO from ClinVar PMID:10655546
- Rbp4 (retinol binding protein 4): ISO from ClinVar PMID:25741868

Further genes annotated to more specific terms (14):
Arhgap35, B3glct, Bcor, Bmp4, Caprin2, Dab1, Ephb2, Fat1, Fat4, Ift140, Pitrm1, Prpf8, Rarg, Vsx1
